# ICD10:C50

Organism: Homo sapiens
Source: DISEASES (Jensen lab), knowledge channel; confidence from 1 to 5

Genes annotated directly: confidence 5, MedlinePlus (26):
STK11 ATM TERT RAD51C CYP19A1 CTLA4 MAP3K1 LSP1 MRE11 BRIP1 H19 BARD1 BRCA1 XRCC2 TOX3 NBN CHEK2 PTEN CASP8 PALB2 RAD51 CDH1 BRCA2 FGFR2 XRCC3
TP53
